ATP9B (Homo sapiens): relations recorded in curated interaction databases

ATP9B interacts with ATP9A (BioGRID) [PMID 33961781]; DVL2 (BioGRID) [PMID 34299191]; HNRNPL (BioGRID) [PMID 28611215]; PDE2A (BioGRID) [PMID 33087821]; RIGI (BioGRID) [PMID 32513696]; SLC31A2 (BioGRID) [PMID 33961781]; TSPAN8 (BioGRID) [PMID 33961781]; VIRMA (BioGRID) [PMID 29507755].